Organism: Homo sapiens
Source: Gene Ontology annotations
Aspect: biological process
Evidence codes: ISS sequence or structural similarity

Genes annotated directly (1):
- LRP8 (LDL receptor related protein 8): involved in, ISS

GO term: ammon gyrus development
The process whose specific outcome is the progression of the ammon gyrus over time, from its formation to the mature structure. The ammon gyrus, often subdivided into the CA1 and CA3 regions, is one of the two interlocking gyri of the hippocampus that is rich in large pyramidal neurons.
Identifier: GO:0021541
Parent terms: is a animal gross anatomical part developmental process; part of hippocampus development
